Organism: Arabidopsis thaliana
Source: Gene Ontology annotations
Aspect: molecular function
Evidence codes: IDA direct assay; IEA electronic annotation

Genes annotated directly (1):
- BARS1: enables, IDA PMID:17705488; IEA

GO term: baruol synthase activity
Catalysis of the reaction: (S)-2,3-epoxysqualene = baruol. Baruol is also known as D:B-Friedo-Baccharan-5,21-dien-3-ol.
Identifier: GO:0080011
Parent terms: is a oxidosqualene cyclase activity
